Organism: Candida tropicalis MYA-3404
Source: Gene Ontology annotations
Aspect: biological process
Evidence codes: IEA electronic annotation

Genes annotated directly: acts upstream of or within, IEA (4):
- HOG1 (mitogen-activated protein kinase)
- SSK2 (mitogen-activated protein kinase kinase kinase)
- PTC5 (type 2C protein phosphatase)
- CAP1 (DNA-binding transcription factor)

GO term: cellular response to cadmium ion
Any process that results in a change in state or activity of a cell (in terms of movement, secretion, enzyme production, gene expression, etc.) as a result of a cadmium (Cd) ion stimulus.
Identifier: GO:0071276
Synonyms: cellular response to cadmium
Parent terms: is a response to cadmium ion; is a cellular response to metal ion
